Compound: LABETALOL
Species: Homo sapiens
Database: Probes & Drugs

Targets (28):
- ADRA2C (adrenoceptor alpha 2C): biochemical pActivity 7.44
- ADRA1D (adrenoceptor alpha 1D): biochemical pActivity 7.44
- ADRA2B (adrenoceptor alpha 2B): biochemical pActivity 7.44
- ADRB1 (adrenoceptor beta 1): biochemical pActivity 8.2
- ADRB3 (adrenoceptor beta 3): biochemical pActivity 8.2
- HTR2B (5-hydroxytryptamine receptor 2B): cellular pActivity 5.62
- SLC6A2 (solute carrier family 6 member 2): biochemical pActivity 5.39; cellular pActivity 5.48
- ZMPSTE24 (zinc metallopeptidase STE24): biochemical pActivity 5.11
- ADRA1A (adrenoceptor alpha 1A): biochemical pActivity 7.44
- SMN1 (survival of motor neuron 1, telomeric): biochemical pActivity 5.25
- SIGMAR1 (sigma receptor chaperone 1): cellular pActivity 5.93
- RCE1 (Ras converting CAAX endopeptidase 1): biochemical pActivity 4.82
- ADRA2A (adrenoceptor alpha 2A): biochemical pActivity 7.44
- SLC6A3 (solute carrier family 6 member 3): biochemical pActivity 5.65; cellular pActivity 5.84
- LMNA (lamin A/C): biochemical pActivity 6.4
- SLC6A4 (solute carrier family 6 member 4): biochemical pActivity 4.62
- HSD17B10 (hydroxysteroid 17-beta dehydrogenase 10): biochemical pActivity 4.6
- ADRB2 (adrenoceptor beta 2): biochemical pActivity 8.2
- HPGD (15-hydroxyprostaglandin dehydrogenase): biochemical pActivity 4.5
- HTR1B (5-hydroxytryptamine receptor 1B): biochemical pActivity 5.7
- HTR1A (5-hydroxytryptamine receptor 1A): biochemical pActivity 6.98; cellular pActivity 6.53
- KDM4E (lysine demethylase 4E): biochemical pActivity 4.55
- CYP2D6 (cytochrome P450 family 2 subfamily D member 6 (gene/pseudogene)): cellular pActivity 6.1
- OPRM1 (opioid receptor mu 1): biochemical pActivity 5.62
- DRD3 (dopamine receptor D3): biochemical pActivity 5.23
- ADRA1B (adrenoceptor alpha 1B): biochemical pActivity 7.44
- ALDH1A1 (aldehyde dehydrogenase 1 family member A1): biochemical pActivity 4.5
- GAA (alpha glucosidase): biochemical pActivity 5.75
